Organism: Saccharomyces cerevisiae
Source: YeastEnrichr library PPI Hubs BioGRID 2018
Set type: interaction partners of the named gene

Genes (108):
ADA2, ALAS1, ATG17, ATRIP, BBP1, C1ORF50, CALCOCO2, CBF1, CCL1, CCNDBP1, CCR4, CEP70, COG2, DED1, DYDC1, EHD3, GCD11, GET3, HEK2, HOOK2, HSC82, HUA2, IMD3, IMG1, IMG2,
LDOC1, LSB3, MAGEA8, MAM33, MAPRE3, MDM38, MDV1, MMS22, MRFAP1L1, MRP1, MRP13, MRP17, MRP2, MRP21, MRP51, MRP7, MRPL1, MRPL15, MRPL17, MRPL20, MRPL22, MRPL23, MRPL25, MRPL27, MRPL3,
MRPL31, MRPL35, MRPL36, MRPL38, MRPL40, MRPL49, MRPL50, MRPL51, MRPL6, MRPL8, MRPS12, MRPS16, MRPS17, MRPS18, MRPS28, MRPS35, MRPS5, MRPS8, MRPS9, MTUS2, MUM2, NAM9, NDC80, NECAB2, ORC1,
PDE4DIP, PET123, PUF2, PUF3, PUS7, RBPMS, RPG1, RPGRIP1, RSM10, RSM18, RSM19, RSM22, RSM23, RSM24, RSM25, RSM26, RSM27, RSM7, SIF2, SKM1, SPERT, SSC1, SYF1, TEF1, TEX11,
TRIM23, TTC12, UBXN11, URA2, USHBP1, VAM6, VAR1, YLH47

Set: MRP4
